# NS 11394

Organism: Homo sapiens
Source: Probes & Drugs

Targets (5):
- GABRG2 (gamma-aminobutyric acid type A receptor subunit gamma2): cellular pActivity 9.92
- GABRA5 (gamma-aminobutyric acid type A receptor subunit alpha5): cellular pActivity 9.92
- GABRA1 (gamma-aminobutyric acid type A receptor subunit alpha1): cellular pActivity 9.39
- GABRB3 (gamma-aminobutyric acid type A receptor subunit beta3): cellular pActivity 9.92
- GABRA3 (gamma-aminobutyric acid type A receptor subunit alpha3): cellular pActivity 9.3
